Coronary Occlusion
Homo sapiens, Harmonizome dataset CTD Gene-Disease Associations

Link: http://ctdbase.org/detail.go?type=disease&acc=MESH:D054059
Set type: disease
Association: gene-disease associations by manual literature curation
Measurement: association by literature curation

Genes (12):
- CTNNB1 (catenin beta 1)
- FOS (Fos proto-oncogene, AP-1 transcription factor subunit)
- FAS (Fas cell surface death receptor)
- CASP3 (caspase 3)
- CRP (C-reactive protein)
- MAP2K1 (mitogen-activated protein kinase kinase 1)
- FGF2 (fibroblast growth factor 2)
- PRKCE (protein kinase C epsilon)
- MAOB (monoamine oxidase B)
- NPY (neuropeptide Y)
- AGT (angiotensinogen)
- CAT (catalase)
